lumbar vertebral fusion
Mus musculus, Mouse Genome Informatics, Mammalian Phenotype annotations of single-gene genotypes

the union of one or more lumbar vertebrae into a single structure

Identifier: MP:0004621
Synonyms: fusion of lumbar vertebrae; lumbar vertebral ankylosis
Parent terms: is a abnormal lumbar vertebrae morphology; is a vertebral fusion

Genes whose perturbation gives this phenotype (14):
- Nrarp (Notch-regulated ankyrin repeat protein): Nrarp<tm1Grid>/Nrarp<tm1Grid> PMID:21998026
- Gnai3 (G protein subunit alpha i3): Gnai3<tm1Lbi>/Gnai3<tm1Lbi> PMID:23236180
- Dmrt2 (doublesex and mab-3 related transcription factor 2): Dmrt2<tm1Rjo>/Dmrt2<tm1Rjo> PMID:16387292
- Tacc3 (transforming, acidic coiled-coil containing protein 3): Tacc3<tm1Tno>/Tacc3<tm1Tno> PMID:17359303
- us (urogenital syndrome): us/us PMID:7906966
- Ndc1 (NDC1 transmembrane nucleoporin): Ndc1<sks>/Ndc1<sks> PMID:3220432
- Axin1 (axin 1): Axin1<Fu-ki>/Axin1<+>
- Smarcad1 (SNF2 related chromatin remodeling ATPase with DExD box 1): Smarcad1<tm1Gos>/Smarcad1<tm1Gos> PMID:10415348
- Mecom (MDS1 and EVI1 complex locus): Mecom<tm1Aspe>/Mecom<tm1Aspe> PMID:24316420
- Mesp2 (mesoderm posterior 2): Mesp2<tm1Ysa>/Mesp2<tm1Ysa> PMID:9242490
- rh (rachiterata): rh/rh PMID:4837306
- Hvf: Hvf/Hvf<+> PMID:30283900
- Slc35a3 (solute carrier family 35 (UDP-N-acetylglucosamine (UDP-GlcNAc) transporter), member 3): Slc35a3<em1Tfric>/Slc35a3<em1Tfric> PMID:37053259
- Psen1 (presenilin 1): Psen1<tm1Shn>/Psen1<tm1Shn> PMID:9160754
